Increased Susceptibility To Induced Pancreatitis MP:0004761
Mus musculus, Enrichr library MGI Mammalian Phenotype Level 4 2024

Set type: genes associated with a phenotype
Resource: http://www.informatics.jax.org/

Genes (10):
AQP12A Ctrb1 Il1rl1 Sycn Mir216a Mir217 F2rl1 Pax6 Slc39a5 Tlr5
